Organism: Drosophila melanogaster
Source: FlyEnrichr library GO Molecular Function 2018
Set type: genes annotated to a Gene Ontology molecular function

Genes (11):
Grd, nAChRalpha1, nAChRalpha2, nAChRalpha3, nAChRalpha4, nAChRalpha5, nAChRalpha6, nAChRalpha7, nAChRbeta1, nAChRbeta2, nAChRbeta3

Gene list: excitatory extracellular ligand-gated ion channel activity (GO:0005231)
